Phenotype: resistance to chemicals: decreased (sirolimus) (part 3 of 4)
Species: Saccharomyces cerevisiae S288C
Database: Saccharomyces Genome Database phenotype annotations
Parent terms: is a resistance to chemicals: decreased

Genes whose perturbation gives this phenotype, continued:
- POB3: null, systematic mutation set, sirolimus is rapamycin PMID:33690632
- POC4: null, systematic mutation set, sirolimus is rapamycin; weak sensitivity PMID:14661025; null, systematic mutation set, sirolimus is rapamycin PMID:15883373; null, systematic mutation set, sirolimus is rapamycin PMID:33690632
- POM33 (nucleoporin POM33): null, systematic mutation set, sirolimus is rapamycin; weak sensitivity PMID:14661025
- POP2: null, homozygous diploid, systematic mutation set, sirolimus is rapamycin; strong growth defect PMID:16729036; null, classical genetics, sirolimus is rapamycin PMID:22043304; null, homozygous diploid, systematic mutation set, sirolimus is rapamycin PMID:24360837; 1 more
- POP6: reduction of function, systematic mutation set, sirolimus is rapamycin PMID:23390603; null, systematic mutation set, sirolimus is rapamycin PMID:33690632
- POS5 (NADH kinase): null, systematic mutation set, sirolimus is rapamycin; weak sensitivity PMID:14661025
- PPE1: null, systematic mutation set, sirolimus is rapamycin PMID:33690632
- PPT1: overexpression, competitive growth, sirolimus is rapamycin PMID:16415861
- PPZ1: null, systematic mutation set, sirolimus is rapamycin; moderate sensitivity PMID:14661025; null, homozygous diploid, systematic mutation set, sirolimus is rapamycin; strong growth defect PMID:16729036
- PRM6: overexpression, competitive growth, sirolimus is rapamycin PMID:16415861
- PRP22: null, systematic mutation set, sirolimus is rapamycin PMID:33690632
- PRP24: reduction of function, systematic mutation set, sirolimus is rapamycin PMID:23390603
- PRP39: reduction of function, systematic mutation set, sirolimus is rapamycin PMID:23390603; null, systematic mutation set, sirolimus is rapamycin PMID:33690632
- PRP4: null, systematic mutation set, sirolimus is rapamycin PMID:33690632
- PRP40: null, systematic mutation set, sirolimus is rapamycin PMID:33690632
- PRP42: null, systematic mutation set, sirolimus is rapamycin PMID:33690632
- PRS3: null, systematic mutation set, sirolimus is rapamycin PMID:33690632
- PRS5: null, systematic mutation set, sirolimus is rapamycin PMID:15883373
- PSG1: null, systematic mutation set, sirolimus is rapamycin PMID:15883373; null, systematic mutation set, sirolimus is rapamycin PMID:33690632
- PSY3: null, systematic mutation set, sirolimus is rapamycin PMID:21179023
- PTC1: null, systematic mutation set, sirolimus is rapamycin; moderate sensitivity PMID:14661025; null, systematic mutation set, sirolimus is rapamycin PMID:15883373; null, homozygous diploid, systematic mutation set, sirolimus is rapamycin; strong growth defect PMID:16729036; 1 more
- PTC3: overexpression, competitive growth, sirolimus is rapamycin PMID:16415861
- PTC4: overexpression, competitive growth, sirolimus is rapamycin PMID:16415861
- PTC6 (type 2C protein phosphatase PTC6): null, systematic mutation set, sirolimus is rapamycin; weak sensitivity PMID:14661025; null, systematic mutation set, sirolimus is rapamycin PMID:15883373; null, classical genetics, sirolimus is rapamycin PMID:17002782; 1 more
- PTR3: reduction of function, systematic mutation set, sirolimus is rapamycin PMID:23390603
- PUF6: null, systematic mutation set, sirolimus is rapamycin; weak sensitivity PMID:14661025
- PUS1: null, homozygous diploid, systematic mutation set, sirolimus is rapamycin; moderate growth defect PMID:16729036
- PUT4: overexpression, competitive growth, sirolimus is rapamycin PMID:16415861
- RAD17: null, systematic mutation set, sirolimus is rapamycin PMID:21179023
- RAD50 (MRX complex DNA-binding subunit): null, classical genetics, DNA repair mutant involved in early stage of homologous recombination is rapamycin sensitive PMID:37366415
- RAD51 (recombinase RAD51): null, systematic mutation set, sirolimus is rapamycin; moderate sensitivity PMID:14661025; null, classical genetics, DNA repair mutant involved in early stage of homologous recombination is rapamycin sensitive PMID:37366415
- RAD52: null, systematic mutation set, sirolimus is rapamycin; weak sensitivity PMID:14661025; null, systematic mutation set, sirolimus is rapamycin PMID:21179023; null, classical genetics, DNA repair mutant involved in early stage of homologous recombination is rapamycin sensitive PMID:37366415
- RAV1: null, systematic mutation set, sirolimus is rapamycin PMID:15883373; null, systematic mutation set, sirolimus is rapamycin PMID:33690632
- RBD2: overexpression, competitive growth, sirolimus is rapamycin PMID:16415861
- RBS1: overexpression, competitive growth, sirolimus is rapamycin PMID:16415861
- RCH1: overexpression, competitive growth, sirolimus is rapamycin PMID:16415861
- RCI37: null, systematic mutation set, sirolimus is rapamycin PMID:15883373
- RCK2: null, heterozygous diploid, sirolimus is rapamycin PMID:18625027
- REC8: null, systematic mutation set, sirolimus is rapamycin; weak sensitivity PMID:14661025
- REF2: null, systematic mutation set, sirolimus is rapamycin; weak sensitivity PMID:14661025; null, systematic mutation set, sirolimus is rapamycin PMID:15883373
- REG1: null, systematic mutation set, sirolimus is rapamycin PMID:15883373; null, homozygous diploid, systematic mutation set, sirolimus is rapamycin; strong growth defect PMID:16729036; null, systematic mutation set, sirolimus is rapamycin PMID:33690632
- REH1 (Reh1p): overexpression, competitive growth, sirolimus is rapamycin PMID:16415861
- RET1: null, systematic mutation set, sirolimus is rapamycin PMID:33690632
- RET2: overexpression, competitive growth, sirolimus is rapamycin PMID:16415861
- RET3: null, systematic mutation set, sirolimus is rapamycin PMID:33690632
- RGC1: overexpression, competitive growth, sirolimus is rapamycin PMID:16415861
- RGP1: null, systematic mutation set, sirolimus is rapamycin; weak sensitivity PMID:14661025
- RHO4: null, systematic mutation set, sirolimus is rapamycin PMID:33690632
- RIB5: reduction of function, systematic mutation set, sirolimus is rapamycin PMID:23390603; null, systematic mutation set, sirolimus is rapamycin PMID:33690632
- RIC1: null, systematic mutation set, sirolimus is rapamycin PMID:21179023
- RIE1: overexpression, competitive growth, sirolimus is rapamycin PMID:16415861
- RIM15: null, systematic mutation set, sirolimus is rapamycin; weak sensitivity PMID:14661025; null, systematic mutation set, sirolimus is rapamycin PMID:15883373; null, homozygous diploid, systematic mutation set, strong growth defect; sirolimus is rapamycin PMID:16729036
- RIM20: null, systematic mutation set, sirolimus is rapamycin PMID:15883373
- RIM21: null, systematic mutation set, sirolimus is rapamycin PMID:15883373
- RIM8: null, systematic mutation set, sirolimus is rapamycin PMID:15883373
- RIM9: null, systematic mutation set, sirolimus is rapamycin PMID:15883373
- RLM1 (Rlm1p): null, homozygous diploid, sirolimus is rapamycin PMID:20041210
- RMD5: null, homozygous diploid, systematic mutation set, sirolimus is rapamycin; moderate growth defect PMID:16729036; null, classical genetics, sirolimus is rapamycin; hypersensitive PMID:17986252
- RMD9: overexpression, classical genetics, minor increase in rapamycin sensitivity relative to wt PMID:38713053
- RNQ1 (prion domain-containing protein RNQ1): null, systematic mutation set, sirolimus is rapamycin; weak sensitivity PMID:14661025
- RNR4: null, systematic mutation set, sirolimus is rapamycin PMID:15883373; null, systematic mutation set, sirolimus is rapamycin PMID:33690632
- ROD1: null, homozygous diploid, systematic mutation set, sirolimus is rapamycin; strong growth defect PMID:16729036
- ROT2: null, systematic mutation set, sirolimus is rapamycin PMID:15883373
- ROX1: null, homozygous diploid, sirolimus is rapamycin PMID:20041210
- ROX3: null, homozygous diploid, systematic mutation set, sirolimus is rapamycin; moderate growth defect PMID:16729036
- RPA14: null, systematic mutation set, sirolimus is rapamycin; moderate sensitivity PMID:14661025
- RPB11: null, systematic mutation set, sirolimus is rapamycin PMID:33690632
- RPB2: overexpression, competitive growth, sirolimus is rapamycin PMID:16415861
- RPB3 (DNA-directed RNA polymerase II core subunit RPB3): reduction of function, systematic mutation set, sirolimus is rapamycin PMID:23390603
- RPB4 (DNA-directed RNA polymerase II subunit RPB4): null, systematic mutation set, sirolimus is rapamycin; weak sensitivity PMID:14661025; null, systematic mutation set, sirolimus is rapamycin PMID:33690632
- RPB8: null, systematic mutation set, sirolimus is rapamycin PMID:33690632
- RPB9: null, systematic mutation set, sirolimus is rapamycin PMID:15883373
- RPC11: reduction of function, systematic mutation set, sirolimus is rapamycin PMID:23390603; null, systematic mutation set, sirolimus is rapamycin PMID:33690632
- RPL12B: null, systematic mutation set, sirolimus is rapamycin PMID:15883373
- RPL13B: null, systematic mutation set, sirolimus is rapamycin PMID:15883373; null, homozygous diploid, systematic mutation set, sirolimus is rapamycin; moderate growth defect PMID:16729036
- RPL20B: null, systematic mutation set, sirolimus is rapamycin; weak sensitivity PMID:14661025; null, homozygous diploid, systematic mutation set, sirolimus is rapamycin; moderate growth defect PMID:16729036
- RPL27A: null, homozygous diploid, systematic mutation set, sirolimus is rapamycin; moderate growth defect PMID:16729036
- RPL2B: null, classical genetics, sirolimus is rapamycin PMID:19955083
- RPL34B: null, systematic mutation set, sirolimus is rapamycin; moderate sensitivity PMID:14661025; null, systematic mutation set, sirolimus is rapamycin PMID:15883373; null, classical genetics, sirolimus is rapamycin PMID:22000012
- RPL43B: null, systematic mutation set, sirolimus is rapamycin PMID:15883373
- RPL6A: null, systematic mutation set, sirolimus is rapamycin PMID:15883373
- RPL7A: null, classical genetics, sirolimus is rapamycin PMID:22000012
- RPL7B: overexpression, competitive growth, sirolimus is rapamycin PMID:16415861
- RPL9B: null, systematic mutation set, sirolimus is rapamycin; moderate sensitivity PMID:14661025; null, homozygous diploid, systematic mutation set, sirolimus is rapamycin; moderate growth defect PMID:16729036
- RPN13: null, systematic mutation set, sirolimus is rapamycin PMID:21179023
- RPN4 (stress-regulated transcription factor RPN4): null, homozygous diploid, systematic mutation set, sirolimus is rapamycin; strong growth defect PMID:16729036
- RPP1: reduction of function, systematic mutation set, sirolimus is rapamycin PMID:23390603; null, systematic mutation set, sirolimus is rapamycin PMID:33690632
- RPP1A (ribosomal protein P1 RPP1A): null, homozygous diploid, systematic mutation set, sirolimus is rapamycin; moderate growth defect PMID:16729036; null, systematic mutation set, sirolimus is rapamycin PMID:33690632
- RPS10A: null, systematic mutation set, sirolimus is rapamycin; weak sensitivity PMID:14661025
- RPS16A: null, systematic mutation set, sirolimus is rapamycin; weak sensitivity PMID:14661025
- RPS17A: null, systematic mutation set, sirolimus is rapamycin; weak sensitivity PMID:14661025
- RPS21B: null, homozygous diploid, systematic mutation set, sirolimus is rapamycin; strong growth defect PMID:16729036
- RPS23B: null, systematic mutation set, sirolimus is rapamycin PMID:15883373
- RPS27B: null, classical genetics, sirolimus is rapamycin PMID:21912603
- RPS6B (40S ribosomal protein eS6 RPS6B): null, classical genetics PMID:25767889
- RPS8A: null, systematic mutation set, sirolimus is rapamycin PMID:15883373; null, homozygous diploid, systematic mutation set, sirolimus is rapamycin; moderate growth defect PMID:16729036; null, classical genetics, sirolimus is rapamycin PMID:19955083
- RPS9B: null, classical genetics, sirolimus is rapamycin PMID:22000012
- RRI1: null, classical genetics, sirolimus is rapamycin PMID:27028668
- RRM3: null, systematic mutation set, sirolimus is rapamycin PMID:15883373
- RRN11 (Rrn11p): reduction of function, systematic mutation set, sirolimus is rapamycin PMID:23390603; null, systematic mutation set, sirolimus is rapamycin PMID:33690632
- RRS1 (ribosome biogenesis protein RRS1): null, systematic mutation set, sirolimus is rapamycin PMID:33690632
- RRT16 (Dubious open reading frame; unlikely to encode a functional protein, based on available experimental and comparative sequence data; partially overlaps verified gene INP52; identified in a screen for mutants with decreased levels of rDNA transcription): null, systematic mutation set, sirolimus is rapamycin; weak sensitivity PMID:14661025
- RSA1: null, homozygous diploid, systematic mutation set, sirolimus is rapamycin; strong growth defect PMID:16729036
- RSC1: null, systematic mutation set, sirolimus is rapamycin PMID:33690632
- RSC2: null, systematic mutation set, sirolimus is rapamycin PMID:15883373
- RTG2: null, systematic mutation set, sirolimus is rapamycin PMID:15883373; null, homozygous diploid, systematic mutation set, sirolimus is rapamycin; moderate growth defect PMID:16729036
- RTS1: null, systematic mutation set, sirolimus is rapamycin PMID:33690632
- RTS3: null, systematic mutation set, sirolimus is rapamycin; moderate sensitivity PMID:14661025; null, systematic mutation set, sirolimus is rapamycin PMID:15883373; null, classical genetics, sirolimus is rapamycin PMID:21360731
- RTT101: overexpression, competitive growth, sirolimus is rapamycin PMID:16415861
- RTT109: null, classical genetics, sirolimus is rapamycin PMID:22553361
- RVS161: null, homozygous diploid, systematic mutation set, sirolimus is rapamycin PMID:24360837
- SAC1: null, classical genetics, sirolimus is rapamycin PMID:20043226; null, systematic mutation set, sirolimus is rapamycin PMID:33690632
- SAC3: null, systematic mutation set, sirolimus is rapamycin; moderate sensitivity PMID:14661025; null, systematic mutation set, sirolimus is rapamycin PMID:15883373; null, homozygous diploid, systematic mutation set, sirolimus is rapamycin; strong growth defect PMID:16729036
- SAC6: null, systematic mutation set, sirolimus is rapamycin; moderate sensitivity PMID:14661025; null, homozygous diploid, systematic mutation set, sirolimus is rapamycin; moderate growth defect PMID:16729036
- SAC7: null, systematic mutation set, sirolimus is rapamycin; weak sensitivity PMID:14661025; null, systematic mutation set, sirolimus is rapamycin PMID:15883373
- SAM50: overexpression, competitive growth, sirolimus is rapamycin PMID:16415861
- SAP185: null, classical genetics, sirolimus is rapamycin PMID:15367655
- SAS10: reduction of function, systematic mutation set, sirolimus is rapamycin PMID:23390603
- SAS4: null, systematic mutation set, sirolimus is rapamycin PMID:21179023
- SAT4: null, systematic mutation set, sirolimus is rapamycin PMID:15883373
- SBH2: null, classical genetics, sirolimus is rapamycin PMID:20043226
- SBP1: null, systematic mutation set, sirolimus is rapamycin PMID:33690632
- SCH9 (serine/threonine protein kinase SCH9): null, classical genetics PMID:29038496; reduction of function, systematic mutation set PMID:34663920; null, classical genetics, YPD PMID:34695378
- SCS2: null, systematic mutation set, sirolimus is rapamycin PMID:15883373; null, homozygous diploid, systematic mutation set, sirolimus is rapamycin PMID:24360837
- SDC1: null, classical genetics, sirolimus is rapamycin PMID:11752412
- SDH9: overexpression, competitive growth, sirolimus is rapamycin PMID:16415861
- SDS22: reduction of function, classical genetics, elevated temperature (37°C), sirolimus is rapamycin PMID:23275890
- SEC21: overexpression, competitive growth, sirolimus is rapamycin PMID:16415861; null, systematic mutation set, sirolimus is rapamycin PMID:33690632
- SEC22: null, systematic mutation set, sirolimus is rapamycin PMID:21179023
- SEC26: null, systematic mutation set, sirolimus is rapamycin PMID:33690632
- SEC3: null, systematic mutation set, sirolimus is rapamycin PMID:33690632
- SEC6: null, systematic mutation set, sirolimus is rapamycin PMID:33690632
- SEM1: null, systematic mutation set, sirolimus is rapamycin; moderate sensitivity PMID:14661025; null, systematic mutation set, sirolimus is rapamycin PMID:15883373; null, homozygous diploid, systematic mutation set, sirolimus is rapamycin; moderate growth defect PMID:16729036; 3 more
- SEN1: reduction of function, systematic mutation set, sirolimus is rapamycin PMID:23390603; null, systematic mutation set, sirolimus is rapamycin PMID:33690632
- SEO1: null, systematic mutation set, sirolimus is rapamycin; weak sensitivity PMID:14661025
- SER1: null, systematic mutation set, sirolimus is rapamycin; strong sensitivity PMID:14661025
- SER2 (phosphoserine phosphatase): null, systematic mutation set, sirolimus is rapamycin; moderate sensitivity PMID:14661025; null, homozygous diploid, systematic mutation set, sirolimus is rapamycin; moderate growth defect PMID:16729036
- SET1: null, classical genetics, sirolimus is rapamycin PMID:11752412
- SET2 (histone methyltransferase SET2): null, systematic mutation set, sirolimus is rapamycin PMID:15883373; null, systematic mutation set, sirolimus is rapamycin PMID:33690632
- SET3: null, systematic mutation set, sirolimus is rapamycin PMID:21179023
- SET4: overexpression, competitive growth, sirolimus is rapamycin PMID:16415861
- SFC1: null, systematic mutation set, sirolimus is rapamycin; weak sensitivity PMID:14661025
- SFP1: null, systematic mutation set, sirolimus is rapamycin; moderate sensitivity PMID:14661025; null, systematic mutation set, sirolimus is rapamycin PMID:33690632
- SGF29: null, systematic mutation set, sirolimus is rapamycin PMID:21179023
- SGN1: overexpression, competitive growth, sirolimus is rapamycin PMID:16415861
- SGS1: null, classical genetics, DNA repair mutant involved in early stage of homologous recombination is rapamycin sensitive PMID:37366415
- SGV1: reduction of function, classical genetics, YPD PMID:35166010
- SHE10: null, systematic mutation set, sirolimus is rapamycin PMID:21179023
- SHE4: null, systematic mutation set, sirolimus is rapamycin; moderate sensitivity PMID:14661025
- SHM2: null, systematic mutation set, sirolimus is rapamycin PMID:15883373; null, homozygous diploid, systematic mutation set, sirolimus is rapamycin; moderate growth defect PMID:16729036
- SHO1: overexpression, competitive growth, sirolimus is rapamycin PMID:16415861
- SHP1: null, systematic mutation set, sirolimus is rapamycin; moderate sensitivity PMID:14661025; null, homozygous diploid, systematic mutation set, sirolimus is rapamycin; strong growth defect PMID:16729036; null, classical genetics, moderate sensitivity; sirolimus is rapamycin PMID:19684113
- SIC1: null, systematic mutation set, sirolimus is rapamycin PMID:15883373; null, homozygous diploid, systematic mutation set, sirolimus is rapamycin; moderate growth defect PMID:16729036; null, systematic mutation set, sirolimus is rapamycin PMID:33690632; 1 more
- SIR3: overexpression, competitive growth, sirolimus is rapamycin PMID:16415861
- SIS1: reduction of function, systematic mutation set, sirolimus is rapamycin PMID:23390603; null, systematic mutation set, sirolimus is rapamycin PMID:33690632
- SIT4: overexpression, classical genetics, weakly resistant to rapamycin PMID:8756348
- SKI2 (SKI complex RNA helicase subunit SKI2): overexpression, competitive growth, sirolimus is rapamycin PMID:16415861
- SKO1: null, homozygous diploid, sirolimus is rapamycin PMID:20041210
- SLA1: null, classical genetics, moderate sensitivity; sirolimus is rapamycin PMID:19684113; null, systematic mutation set, sirolimus is rapamycin PMID:23445507
- SLG1: null, classical genetics, moderate growth defect in the presence of rapamycin; slg1-Δ wsc3-Δ double mutant fails to grow on ra PMID:38949052
- SLM3: null, homozygous diploid, systematic mutation set, sirolimus is rapamycin; moderate growth defect PMID:16729036
- SLM4: null, classical genetics, sirolimus is rapamycin PMID:15539461; null, systematic mutation set, sirolimus is rapamycin PMID:15883373; null, homozygous diploid, systematic mutation set, sirolimus is rapamycin; strong growth defect PMID:16729036; 2 more
- SLT2: null, systematic mutation set, sirolimus is rapamycin; weak sensitivity PMID:14661025; null, systematic mutation set, sirolimus is rapamycin PMID:15883373; null, homozygous diploid, systematic mutation set, sirolimus is rapamycin; strong growth defect PMID:16729036; 1 more
- SLX9: null, systematic mutation set, sirolimus is rapamycin; moderate sensitivity PMID:14661025
- SMA2: overexpression, competitive growth, sirolimus is rapamycin PMID:16415861
- SMC1: null, heterozygous diploid, systematic mutation set, sirolimus is rapamycin PMID:24360837
- SMI1: null, systematic mutation set, sirolimus is rapamycin PMID:15883373; null, homozygous diploid, systematic mutation set, sirolimus is rapamycin; moderate growth defect PMID:16729036
- SNC1: overexpression, competitive growth, sirolimus is rapamycin PMID:16415861
- SNC2: null, systematic mutation set, sirolimus is rapamycin; moderate sensitivity PMID:14661025
- SNF1: null, systematic mutation set, sirolimus is rapamycin PMID:15883373; null, homozygous diploid, systematic mutation set, sirolimus is rapamycin; moderate growth defect PMID:16729036
- SNF2: null, homozygous diploid, systematic mutation set, sirolimus is rapamycin; strong growth defect PMID:16729036; null, systematic mutation set, sirolimus is rapamycin PMID:33690632
- SNF7: null, systematic mutation set, sirolimus is rapamycin; weak sensitivity PMID:14661025; null, systematic mutation set, sirolimus is rapamycin PMID:33690632
- SNF8: null, systematic mutation set, sirolimus is rapamycin PMID:15883373; null, systematic mutation set, sirolimus is rapamycin PMID:33690632
- SNM1: null, systematic mutation set, sirolimus is rapamycin PMID:33690632
- SNO4 (glutathione-independent methylglyoxalase family protein): null, systematic mutation set, sirolimus is rapamycin; weak sensitivity PMID:14661025
- SNT1: null, systematic mutation set, sirolimus is rapamycin PMID:21179023
- SNX3: null, systematic mutation set, sirolimus is rapamycin PMID:15883373
- SNX4: null, systematic mutation set, sirolimus is rapamycin; moderate sensitivity PMID:14661025
- SOD2: null, classical genetics PMID:29727620
- SOF1: null, systematic mutation set, sirolimus is rapamycin PMID:33690632
- SPC72 (gamma-tubulin complex subunit SPC72): null, systematic mutation set, sirolimus is rapamycin; weak sensitivity PMID:14661025
- SPG5: null, systematic mutation set, sirolimus is rapamycin; weak sensitivity PMID:14661025
- SPO22: null, systematic mutation set, sirolimus is rapamycin PMID:33690632
- SPO7: null, homozygous diploid, systematic mutation set, sirolimus is rapamycin; strong growth defect PMID:16729036
- SPP1: null, classical genetics, sirolimus is rapamycin PMID:11752412
- SPS1: null, systematic mutation set, sirolimus is rapamycin PMID:33690632
- SPT2: null, systematic mutation set, sirolimus is rapamycin PMID:21179023
- SPT20: null, systematic mutation set, sirolimus is rapamycin PMID:15883373
- SPT4: null, systematic mutation set, sirolimus is rapamycin PMID:33690632
- SPT5: reduction of function, classical genetics, elevated temperature (37°C) PMID:26945063
- SRN2: null, systematic mutation set, sirolimus is rapamycin PMID:15883373
- SRO7: null, systematic mutation set, sirolimus is rapamycin; weak sensitivity PMID:14661025; null, systematic mutation set, sirolimus is rapamycin PMID:33690632
- SRS2: null, classical genetics, DNA repair mutant involved in early stage of homologous recombination is rapamycin sensitive PMID:37366415
- SSA1: null, systematic mutation set, sirolimus is rapamycin PMID:15883373
- SSD1: null, systematic mutation set, sirolimus is rapamycin PMID:15883373; null, homozygous diploid, systematic mutation set, sirolimus is rapamycin; strong growth defect PMID:16729036
- SSN8 (cyclin-dependent protein serine/threonine kinase regulator SSN8): null, systematic mutation set, sirolimus is rapamycin PMID:33690632
- SSZ1: null, systematic mutation set, sirolimus is rapamycin PMID:15883373; null, classical genetics, increased sensitivity to rapamycin compared to wt PMID:37984430
- STE12 (homeodomain family transcription factor STE12): null, heterozygous diploid, systematic mutation set, sirolimus is rapamycin PMID:15883373
- STE3 (Ste3p): overexpression, competitive growth, sirolimus is rapamycin PMID:16415861
- STH1: reduction of function, systematic mutation set, sirolimus is rapamycin PMID:23390603
- STM1: null, classical genetics, hypersensitive to rapamycin PMID:16580682; null, classical genetics, rapamycin hypersensitive PMID:23206692; reduction of function, classical genetics PMID:40315826
- STO1: null, systematic mutation set, sirolimus is rapamycin PMID:15883373
- STP1: null, classical genetics, sirolimus is rapamycin PMID:19494127; null, homozygous diploid, sirolimus is rapamycin PMID:35715465
- STP22: null, systematic mutation set, sirolimus is rapamycin PMID:33690632
- STP3: null, homozygous diploid, sirolimus is rapamycin PMID:20041210
- SUE1: overexpression, competitive growth, sirolimus is rapamycin PMID:16415861
- SUR2: null, systematic mutation set, sirolimus is rapamycin PMID:15883373
- SUR7: overexpression, competitive growth, sirolimus is rapamycin PMID:16415861
- SUS1: null, systematic mutation set, sirolimus is rapamycin PMID:33690632
- SUT2: overexpression, competitive growth, sirolimus is rapamycin PMID:16415861
- SVF1: null, systematic mutation set, sirolimus is rapamycin PMID:15883373
- SWA2: null, systematic mutation set, sirolimus is rapamycin PMID:15883373; null, homozygous diploid, systematic mutation set, sirolimus is rapamycin; moderate growth defect PMID:16729036; null, classical genetics, sirolimus is rapamycin PMID:22851130; 1 more
- SWC3 (Swc3p): null, systematic mutation set, sirolimus is rapamycin PMID:15883373
- SWC5: null, systematic mutation set, sirolimus is rapamycin PMID:33690632
- SWD1: null, classical genetics, sirolimus is rapamycin PMID:11752412
- SWD3: null, classical genetics, sirolimus is rapamycin PMID:11752412
- SWF1 (palmitoyltransferase SWF1): null, systematic mutation set, sirolimus is rapamycin; moderate sensitivity PMID:14661025; null, systematic mutation set, sirolimus is rapamycin PMID:15883373; null, homozygous diploid, systematic mutation set, sirolimus is rapamycin; moderate growth defect PMID:16729036
- SWI3: null, homozygous diploid, systematic mutation set, sirolimus is rapamycin; moderate growth defect PMID:16729036
- SWR1: null, systematic mutation set, sirolimus is rapamycin PMID:15883373
- SWS2: null, systematic mutation set, sirolimus is rapamycin; weak sensitivity PMID:14661025
- SYS1: null, systematic mutation set, sirolimus is rapamycin PMID:15883373; null, systematic mutation set, sirolimus is rapamycin PMID:21179023; null, homozygous diploid, systematic mutation set, sirolimus is rapamycin PMID:24360837
- TAD3: null, systematic mutation set, sirolimus is rapamycin PMID:33690632
- TAF12: null, heterozygous diploid, systematic mutation set, sirolimus is rapamycin PMID:15883373
- TAF14: null, systematic mutation set, sirolimus is rapamycin PMID:15883373; null, homozygous diploid, systematic mutation set, sirolimus is rapamycin; moderate growth defect PMID:16729036; null, systematic mutation set, sirolimus is rapamycin PMID:33690632
- TAT1 (amino acid transporter TAT1): null, homozygous diploid, systematic mutation set, sirolimus is rapamycin; moderate growth defect PMID:16729036
- TCO89: null, systematic mutation set, sirolimus is rapamycin; strong sensitivity PMID:14661025; null, homozygous diploid, systematic mutation set, sirolimus is rapamycin; strong growth defect PMID:16729036; null, classical genetics, moderate sensitivity; sirolimus is rapamycin PMID:19684113; 3 more
- TEC1: null, systematic mutation set, sirolimus is rapamycin; weak sensitivity PMID:14661025
- TEF2: null, classical genetics, sirolimus is rapamycin PMID:22043304; null, classical genetics, YPD PMID:32196822
- TEF4: null, systematic mutation set, sirolimus is rapamycin; weak sensitivity PMID:14661025; null, systematic mutation set, sirolimus is rapamycin PMID:15883373; null, systematic mutation set, sirolimus is rapamycin PMID:33690632
- TEL2: conditional, classical genetics, permissive temperature (30°C), sirolimus is rapamycin PMID:21552543; reduction of function, classical genetics, sirolimus is rapamycin PMID:22227188; null, systematic mutation set, sirolimus is rapamycin PMID:33690632
- TEM1: reduction of function, systematic mutation set, sirolimus is rapamycin PMID:23390603; null, systematic mutation set, sirolimus is rapamycin PMID:33690632
- TFG1: null, systematic mutation set, sirolimus is rapamycin PMID:33690632
- TGS1: null, systematic mutation set, sirolimus is rapamycin PMID:21179023
- THI7: null, classical genetics, slight sensitivity; sirolimus is rapamycin PMID:19684113
- THO2: null, homozygous diploid, systematic mutation set, sirolimus is rapamycin; strong growth defect PMID:16729036
- THP1: null, homozygous diploid, systematic mutation set, sirolimus is rapamycin; strong growth defect PMID:16729036; null, systematic mutation set, sirolimus is rapamycin PMID:33690632
- THP2: null, systematic mutation set, sirolimus is rapamycin; moderate sensitivity PMID:14661025; null, systematic mutation set, sirolimus is rapamycin PMID:15883373
- THR1: null, systematic mutation set, moderate sensitivity; sirolimus is rapamycin PMID:14661025
